Nasogastric tube feeding
Homo sapiens, Human Phenotype Ontology gene annotations

The condition of inability to eat normally treated by placement of a thin tube through the nose into the stomach that is then used to carry food.

Identifier: HP:0040288
Parent terms: is a Tube feeding

Genes with this phenotype in their diseases (50):
- AASS (aminoadipate-semialdehyde synthase): Hyperlysinemia (ORPHA:2203, occasional)
- ABCD1 (ATP binding cassette subfamily D member 1): X-linked cerebral adrenoleukodystrophy (ORPHA:139396, occasional)
- ACSF3 (acyl-CoA synthetase family member 3): Combined malonic and methylmalonic acidemia (ORPHA:289504, occasional)
- ACTA1 (actin alpha 1, skeletal muscle): congenital myopathy 2c, severe infantile, autosomal dominant (OMIM:620278, 1/3)
- ALG2 (ALG2 alpha-1,3/1,6-mannosyltransferase): congenital disorder of glycosylation, type Ii (OMIM:607906, 1/3)
- ANAPC1 (anaphase promoting complex subunit 1): Rothmund-Thomson syndrome type 1 (ORPHA:221008, occasional)
- ASPA (aspartoacylase): Severe Canavan disease (ORPHA:314911, occasional)
- ASXL3 (ASXL transcriptional regulator 3): Bainbridge-Ropers syndrome (OMIM:615485, 3/3)
- BSND (barttin CLCNK type accessory subunit beta): Bartter syndrome type 4 (ORPHA:89938, occasional)
- CARS2 (cysteinyl-tRNA synthetase 2, mitochondrial): Combined oxidative phosphorylation defect type 27 (ORPHA:477774, occasional)
- CLCNKA (chloride voltage-gated channel Ka): Bartter syndrome type 4 (ORPHA:89938, occasional)
- CLCNKB (chloride voltage-gated channel Kb): Bartter syndrome type 4 (ORPHA:89938, occasional)
- COL4A5 (collagen type IV alpha 5 chain): X-linked Alport syndrome-diffuse leiomyomatosis (ORPHA:1018, occasional)
- COL4A6 (collagen type IV alpha 6 chain): X-linked Alport syndrome-diffuse leiomyomatosis (ORPHA:1018, occasional)
- COX18 (cytochrome c oxidase assembly factor COX18): mitochondrial complex IV deficiency nuclear type 25 (OMIM:621487, 1/1)
- DAND5 (DAN domain BMP antagonist family member 5): visceral heterotaxy 13 (OMIM:621079, 1/1)
- DHRS3 (dehydrogenase/reductase 3): craniosynostosis-scoliosis syndrome (OMIM:621499, 1/1)
- DNM1L (dynamin 1L): encephalopathy, lethal, due to defective mitochondrial peroxisomal fission 1 (OMIM:614388, 1/1)
- DPM2 (dolichyl-phosphate mannosyltransferase subunit 2, regulatory): Congenital muscular dystrophy with intellectual disability and severe epilepsy (ORPHA:329178, occasional)
- EPM2A (EPM2A glucan phosphatase, laforin): Lafora disease (ORPHA:501, frequent)
- FOXP3 (forkhead box P3): Immune dysregulation-polyendocrinopathy-enteropathy-X-linked syndrome (ORPHA:37042, very rare)
- GLI2 (GLI family zinc finger 2): postaxial polydactyly-anterior pituitary anomalies-facial dysmorphism syndrome (OMIM:615849, 1/1)
- GNB2 (G protein subunit beta 2): neurodevelopmental disorder with hypotonia and dysmorphic facies (OMIM:619503, 1/12)
- GRIN1 (glutamate ionotropic receptor NMDA type subunit 1): Bilateral generalized polymicrogyria (ORPHA:208447, occasional)
- HECW2 (HECT, C2 and WW domain containing E3 ubiquitin protein ligase 2): neurodevelopmental disorder with hypotonia, seizures, and absent language (OMIM:617268, 4/7)
- KCNK9 (potassium two pore domain channel subfamily K member 9): Birk-Barel syndrome (ORPHA:166108, frequent)
- KNSTRN (kinetochore localized astrin (SPAG5) binding protein): Combined immunodeficiency with facio-oculo-skeletal anomalies (ORPHA:221139, frequent)
- MAGEL2 (MAGE family member L2): Schaaf-Yang syndrome (ORPHA:398069, frequent)
- MFF (mitochondrial fission factor): MFF-related encephalopathy due to mitochondrial and peroxisomal fission defect (ORPHA:485421, frequent)
- MOGS (mannosyl-oligosaccharide glucosidase): MOGS-CDG (ORPHA:79330, occasional)
- MPDU1 (mannose-P-dolichol utilization defect 1): MPDU1-CDG (ORPHA:79323, occasional)
- MYL1 (myosin light chain 1): congenital myopathy with reduced type 2 muscle fibers (OMIM:618414, 1/2)
- NACC1 (nucleus accumbens associated 1): Severe neurodevelopmental disorder with feeding difficulties-stereotypic hand movement-bilateral cataract (ORPHA:500545, occasional)
- NHLRC1 (NHL repeat containing E3 ubiquitin protein ligase 1): Lafora disease (ORPHA:501, frequent)
- NONO (non-POU domain containing octamer binding): Macrocephaly-intellectual disability-left ventricular non compaction syndrome (ORPHA:466791, occasional)
- NSD1 (nuclear receptor binding SET domain protein 1): Sotos syndrome (OMIM:117550, 3/3)
- PACS1 (phosphofurin acidic cluster sorting protein 1): Schuurs-Hoeijmakers syndrome (ORPHA:329224, occasional)
- PIK3CD (phosphatidylinositol-4,5-bisphosphate 3-kinase catalytic subunit delta): Combined immunodeficiency with facio-oculo-skeletal anomalies (ORPHA:221139, frequent)
- PLP1 (proteolipid protein 1): Pelizaeus-Merzbacher disease, connatal form (ORPHA:280210, occasional)
- PSAT1 (phosphoserine aminotransferase 1): Phosphoserine aminotransferase deficiency, infantile/juvenile form (ORPHA:284417, occasional)
- PTCD3 (pentatricopeptide repeat domain 3): combined oxidative phosphorylation deficiency 51 (OMIM:619057, 1/1)
- RBMX (RNA binding motif protein X-linked): Severe X-linked intellectual disability, Gustavson type (ORPHA:3078, frequent)
- RECQL4 (RecQ like helicase 4): Rothmund-Thomson syndrome type 2 (ORPHA:221016, occasional)
- SIM1 (SIM bHLH transcription factor 1): SIM1-related Prader-Willi-like syndrome (ORPHA:398079, frequent)
- SLC35A2 (solute carrier family 35 member A2): SLC35A2-CDG (ORPHA:356961, frequent)
- SRCAP (Snf2 related CREBBP activator protein): Floating-Harbor syndrome (ORPHA:2044, occasional)
- VPS50 (VPS50 subunit of EARP/GARPII complex): neurodevelopmental disorder with microcephaly, seizures, and neonatal cholestasis (OMIM:619685, 1/2)
- WAC (WW domain containing adaptor with coiled-coil): Facial dysmorphism-developmental delay-behavioral abnormalities syndrome due to WAC point mutation (ORPHA:466950, occasional)
- WSB2 (WD repeat and SOCS box containing 2): Luo-Agrawal neurodevelopmental syndrome (OMIM:621552, 1/1)
- ZNF699 (zinc finger protein 699): DEGCAGS syndrome (OMIM:619488, 2/13)
